Gene set: sex chromosome (GO:0000803)
Species: Caenorhabditis elegans
Database: WormEnrichr library GO Cellular Component AutoRIF Predicted zscore
Set type: genes predicted for the term from their co-expression with genes already linked to it

Genes (200):
act-2, ani-1, apc-1, apr-1, ari-1.4, aspm-1, athp-2, B0205.1, B0205.9, bath-2, bath-42, bltp-2, brf-1, bub-3, C08F8.3, C13G5.2, C49F5.6, C50B6.3, C50F2.2, capg-1, capg-2, ccep-97, cdc-25.1, cdc-5L, cdk-1,
cdl-1, ced-9, cfp-1, chk-1, citk-2, cku-70, ctf-4, cyb-1, cyk-4, D2030.8, dnj-5, dnsn-1, dpl-1, drsh-1, dsb-2, dscc-1, dsh-2, dut-1, efl-1, emb-5, ergo-1, eri-1, F09G2.8, F10E9.3, F14D7.2,
F14H3.5, F23D12.2, F26A1.1, F26G1.1, F40F8.11, F41G3.6, F46B6.5, F48A11.4, fbxa-206, fcd-2, fem-3, fsn-1, fzy-1, gei-6, gld-3, gldr-2, glp-1, gon-14, gon-4, H04D03.2, hcf-1, hcp-1, hcp-6, hel-1, him-1,
him-17, hira-1, hrpf-2, hrpk-2, hsr-9, icp-1, ifet-1, imb-2, ints-7, isw-1, jhdm-1, K09E3.7, kle-2, lag-1, lex-1, lin-35, lin-53, lin-54, lin-65, lsd-1, mbtr-1, mcm-10, mcm-3, mcm-4, mcm-6,
mcm-7, meg-1, meg-2, meg-3, meg-4, mei-1, mes-1, mes-4, mig-5, mip-2, mre-11, mrg-1, nasp-2, ndc-80, nefr-1, nfi-1, nop-1, npp-10, npp-19, npp-21, npp-5, npp-8, orc-1, orc-4, orc-5,
pash-1, patr-1, pcn-1, picc-1, pig-1, plk-1, pola-1, pold-1, pole-1, psf-3, R09A8.2, rad-51, rae-1, ran-1, rbbp-5, rcor-1, rfc-3, rif-1.1, rmh-1, rnr-1, rpa-1, rpb-3, rtfo-1, scc-1, set-21,
set-24, sgo-1, sin-3, ska-1, smc-5, smc-6, smgl-2, sna-2, snpc-4, spd-2, spt-16, srgp-1, ssup-72, sumv-1, sur-2, sut-6, swsn-2.2, swsn-7, T16G12.6, T19H12.2, T24D1.2, tba-1, tbg-1, tbp-1, tcab-1,
tftc-3, tim-1, top-2, trcs-2, tsp-12, ubr-5, ulp-2, unc-59, usp-46, vps-39, vrk-1, W03C9.2, wapl-1, wdr-5.1, wee-1.3, xpo-1, Y106G6H.6, Y119C1A.1, Y24F12A.1, Y37E11AL.3, ythc-2, zen-4, zif-1, zipt-2.4, ztf-8
